Organism: Homo sapiens
Source: Rat Genome Database disease ontology annotations
Evidence codes: EXP inferred from experiment; IAGP association of genotype and phenotype; ISO sequence orthology

Genes annotated directly (33):
- SCN5A (sodium voltage-gated channel alpha subunit 5): EXP from CTD PMID:18848812; IAGP from ClinVar PMID:16199547; IAGP from ClinVar PMID:19356768; 2 more
- KCNA5 (potassium voltage-gated channel subfamily A member 5): IAGP from ClinVar PMID:25741868
- LMNA (lamin A/C): EXP from CTD PMID:15996213
- KCNJ2 (potassium inwardly rectifying channel subfamily J member 2): EXP from CTD PMID:17546530; IAGP from ClinVar PMID:15851159; IAGP from ClinVar PMID:16818210
- MYBPC3 (myosin binding protein C3): IAGP from ClinVar PMID:11499719
- MYLK2 (myosin light chain kinase 2): IAGP from ClinVar PMID:25741868
- LAMA4 (laminin subunit alpha 4): IAGP from ClinVar PMID:17576681; IAGP from ClinVar PMID:23861362
- PKP2 (plakophilin 2): IAGP from ClinVar PMID:15489853; IAGP from ClinVar PMID:16774985; IAGP from ClinVar PMID:21397041; 1 more
- ABCC9 (ATP binding cassette subfamily C member 9): ISO PMID:15115899
- ANK2 (ankyrin 2): IAGP from ClinVar PMID:25741868
- EYA4 (EYA transcriptional coactivator and phosphatase 4): IAGP from ClinVar PMID:25741868
- DSP (desmoplakin): IAGP from ClinVar PMID:23396983; IAGP from ClinVar PMID:23861362; IAGP from ClinVar PMID:25741868
- NPPB (natriuretic peptide B): EXP from CTD PMID:20339970
- CIC (capicua transcriptional repressor): IAGP from ClinVar
- HCN4 (hyperpolarization activated cyclic nucleotide gated potassium channel 4): IAGP from ClinVar PMID:28492532
- ATP2A2 (ATPase sarcoplasmic/endoplasmic reticulum Ca2+ transporting 2): susceptibility, IAGP PMID:24048583
- NOS3 (nitric oxide synthase 3): EXP from CTD PMID:11761419
- PTPN11 (protein tyrosine phosphatase non-receptor type 11): IAGP from ClinVar PMID:25741868
- TNNT2 (troponin T2, cardiac type): EXP from CTD PMID:12600890
- PPP3CA (protein phosphatase 3 catalytic subunit alpha): ISO PMID:15537502
- DSC2 (desmocollin 2): IAGP from ClinVar PMID:25741868
- RAF1 (Raf-1 proto-oncogene, serine/threonine kinase): IAGP from ClinVar PMID:24033266
- EPO (erythropoietin): EXP from CTD PMID:18156309
- CASQ2 (calsequestrin 2): EXP from CTD PMID:18052993; IAGP from ClinVar PMID:25741868 | susceptibility, IAGP PMID:11704930
- JUP (junction plakoglobin): IAGP from ClinVar PMID:24033266
- RYR2 (ryanodine receptor 2): EXP from CTD PMID:18052993; IAGP from ClinVar PMID:11208676
- PRKAG2 (protein kinase AMP-activated non-catalytic subunit gamma 2): IAGP from ClinVar PMID:24033266
- GNAI2 (G protein subunit alpha i2): IAGP from ClinVar; IAGP PMID:9637720
- LDB3 (LIM domain binding 3): IAGP from ClinVar PMID:25741868
- TTN (titin): IAGP from ClinVar PMID:23396983; IAGP from ClinVar PMID:24033266; IAGP from ClinVar PMID:25741868
- TRPM4 (transient receptor potential cation channel subfamily M member 4): IAGP from ClinVar PMID:25741868
- CRELD1 (CRELD disulfide isomerase 1): IAGP from ClinVar PMID:25741868
- CACNA1C (calcium voltage-gated channel subunit alpha1 C): IAGP from ClinVar PMID:25741868

Further genes annotated to more specific terms (20):
AKAP9, CALM1, CALM3, COL11A1, CYP3A4, FBN1, FKBP1B, FPGT-TNNI3K, GABRA1, KCNE1, KCNH2, KCNQ1, KLHL8, LOC126806067, LOC126806068, TANGO2, TECRL, TRDN, TRDN-AS1, VANGL1

Disease: Ventricular Tachycardia
An abnormally rapid ventricular rhythm usually in excess of 150 beats per minute. It is generated within the ventricle below the BUNDLE OF HIS, either as autonomic impulse formation or reentrant impulse conduction. Depending on the etiology, onset of ventricular tachycardia can be paroxysmal (sudden) or nonparoxysmal, its wide QRS complexes can be uniform or polymorphic, and the ventricular beating may be independent of the atrial beating (AV dissociation).
Identifier: DOID:9005141
Synonyms: Ventricular Tachycardias
Parent terms: is a Tachycardia
Child terms with annotated genes: catecholaminergic polymorphic ventricular tachycardia (21); Torsades de Pointes (10); Familial Ventricular Tachycardia (2)
